methylammonium transmembrane transport
Homo sapiens, Gene Ontology annotations

The process in which methylammonium is transported across a membrane.

Identifier: GO:0072489
Synonyms: methylammonium membrane transport
Parent terms: is a methylammonium transport; is a transmembrane transport
Aspect: biological process
Evidence codes: IDA direct assay; IEA electronic annotation

Genes annotated directly (2):
- AQP8 (aquaporin 8): involved in, IEA
- RHAG (Rh associated glycoprotein): involved in, IDA PMID:15856280; IEA
